SB-265123
Homo sapiens, Probes & Drugs

Targets (5):
- ITGA2B (integrin subunit alpha 2b): biochemical pActivity 5.05
- ITGAV (integrin subunit alpha V): biochemical pActivity 8.4; cellular pActivity 7.22
- ITGB1 (integrin subunit beta 1): biochemical pActivity 4.75
- ITGB3 (integrin subunit beta 3): biochemical pActivity 8.4; cellular pActivity 7.22
- ITGB5 (integrin subunit beta 5): biochemical pActivity 8.59
